# CONGO RED

Organism: Homo sapiens
Source: DGIdb

Targets (15):
- ALDH1A1 (aldehyde dehydrogenase 1 family member A1): DTC
- ALOX15B (arachidonate 15-lipoxygenase type B): DTC
- APEX1 (apurinic/apyrimidinic endodeoxyribonuclease 1): DTC
- APP (amyloid beta precursor protein): DTC
- BLM (BLM RecQ like helicase): DTC
- EHMT2 (euchromatic histone lysine methyltransferase 2): DTC
- HPGD (15-hydroxyprostaglandin dehydrogenase): DTC
- KAT2A (lysine acetyltransferase 2A): DTC
- KMT2A (lysine methyltransferase 2A): DTC
- MAPT (microtubule associated protein tau): DTC
- POLK (DNA polymerase kappa): DTC
- RECQL (RecQ like helicase): DTC
- SNCA (synuclein alpha): DTC
- USP1 (ubiquitin specific peptidase 1): DTC
- VDR (vitamin D receptor): DTC
